Disease: autosomal dominant intellectual developmental disorder 65
Species: Xenopus tropicalis
Database: Alliance of Genome Resources disease annotations
Description: An autosomal dominant intellectual developmental disorder characterized by delayed motor and speech acquisition, variably impaired intellectual development, and behavioral abnormalities that has material basis in heterozygous mutation in the KDM4B gene on chromosome 19p13.
Identifier: DOID:0061038
Synonyms: autosomal dominant mental retardation 65; MRD65
Parent terms: is a autosomal dominant intellectual developmental disorder
Evidence codes: IEA electronic annotation

Associated genes (1):
- kdm4b (lysine (K)-specific demethylase 4B): implicated via orthology, IEA based on KDM4B (Hsa)
